Organism: Mus musculus
Source: DIANA-TarBase v9

Targets supported by HITS-CLIP (65):
Aldoa, Ankrd28, Arid1b, Atmin, Baz1a, Brwd3, Cab39, Cdc27, Chd6, Cited2, Ckap5, Clk4, Cln3, Coq3, Dab2, Ddx6, Diaph2, Dmxl1, Dnajc21, Dock10, Dync1i2, Eif3l, Eif4g1, Epm2aip1, Gan,
Gdf11, Gns, Gpnmb, Grk6, Hif1a, Hsp90b1, Hspa5, Ino80d, Khsrp, Lamb2, Mast4, Mib1, Nckap1l, Ncoa3, Nt5c1a, Pabpn1, Papola, Pcdhga12, Pola1, Ppp1r12a, Qki, Rtn4, Rxrb, Sf1, Skap2,
Slc25a45, Smg1, Sord, Spryd7, Srrm2, Szt2, Taok1, Trp53inp2, Ttn, Ubap1, Ubash3b, Ube3a, Ubr2, Zdhhc21, Zfp516

Targets supported by qCLASH (2):
Sez6l Phax

microRNA: mmu-miR-664-3p
